Organism: Mus musculus
Source: miEAA, miRTarBase mature

microRNAs (4):
- mmu-miR-223-3p
- mmu-miR-15a-5p
- mmu-miR-324-3p
- mmu-miR-9-5p

microRNA set: Hpcal4
